pyridoxal 5'-phosphate synthase (glutamine hydrolysing) activity
Arabidopsis thaliana, Gene Ontology annotations

Catalysis of the reaction: D-ribose 5-phosphate + D-glyceraldehyde 3-phosphate + L-glutamine = pyridoxal 5'-phosphate + L-glutamate + 3 H2O + phosphate. The reaction occurs in two steps: L-glutamine + H2O = L-glutamate + NH4+, and subsequently D-ribose 5-phosphate + D-glyceraldehyde 3-phosphate + NH4+ = pyridoxal 5'-phosphate + 4 H2O + phosphate.

Identifier: GO:0036381
Parent terms: is a amine-lyase activity
Aspect: molecular function
Evidence codes: IEA electronic annotation

Genes annotated directly (3):
- PDX1.1 (pyridoxine biosynthesis 1.1): enables, IEA
- PDX2 (pyridoxine biosynthesis 2): enables, IEA
- RSR4 (Aldolase-type TIM barrel family protein): enables, IEA
